# Ferguson-Bonni neurodevelopmental syndrome

Organism: Homo sapiens
Source: Rat Genome Database disease ontology annotations
Evidence codes: IAGP association of genotype and phenotype; ISS sequence or structural similarity

A syndromic intellectual disability characterized by global developmental delay, impaired intellectual development, and hypotonia with early motor delay that has material basis in homozygous mutation in the ANAPC7 gene on chromosome 12q24.

Genes annotated directly (1):
- ANAPC7 (anaphase promoting complex subunit 7): IAGP from ClinVar; IAGP from OMIM; IAGP from ClinVar PMID:25741868; 1 more

Identifier: DOID:0070677
Synonyms: FERBON
Parent terms: is a autosomal recessive disease; is a syndromic intellectual disability; is a Muscle Hypotonia
